TXN2 (Homo sapiens): relations recorded in curated interaction databases

TXN2 interacts with ABI3 (IntAct/BioGRID) [PMID 32296183]; ACOT1 (BioGRID) [PMID 31536960]; AGTRAP (IntAct/BioGRID) [PMID 25416956, 32296183]; AK1 (BioGRID) [PMID 31536960]; AK2 (BioGRID) [PMID 31536960]; AK3 (BioGRID) [PMID 31536960]; ALDOB (BioGRID) [PMID 21988832]; ANKRD36B (IntAct/BioGRID) [PMID 32296183]; ANLN (BioGRID) [PMID 33961781]; ANXA1 (BioGRID) [PMID 31536960]; ANXA6 (BioGRID) [PMID 26344197]; AP2B1 (IntAct/BioGRID) [PMID 25416956, 32296183]; BAX (BioGRID) [PMID 31536960]; BCAS2 (IntAct/BioGRID) [PMID 32296183]; C2orf50 (BioGRID) [PMID 33961781]; C2orf73 (BioGRID) [PMID 33961781]; CAPZB (BioGRID) [PMID 35271311]; CCDC197 (IntAct/BioGRID) [PMID 32296183]; CDCA4 (IntAct/BioGRID) [PMID 32296183]; CEP70 (IntAct/BioGRID) [PMID 32296183]; CGGBP1 (IntAct/BioGRID) [PMID 32296183]; CHMP1A (IntAct/BioGRID) [PMID 32296183]; CIB4 (IntAct/BioGRID) [PMID 32296183]; COA4 (BioGRID) [PMID 31536960]; COX17 (BioGRID) [PMID 31536960].
TXN2 interacts with COX5A (BioGRID) [PMID 31536960]; CRACR2B (IntAct/BioGRID) [PMID 32296183]; CSTPP1 (IntAct/BioGRID) [PMID 32296183]; DCTD (IntAct/BioGRID) [PMID 25416956]; DDIT3 (IntAct/BioGRID) [PMID 32296183]; ETHE1 (IntAct/BioGRID) [PMID 32296183]; FAHD1 (BioGRID) [PMID 31536960]; FAM98B (BioGRID) [PMID 26344197]; FAM9B (IntAct/BioGRID) [PMID 25416956]; FHL5 (IntAct/BioGRID) [PMID 32296183]; FMNL2 (BioGRID) [PMID 32296183, 33961781]; GABARAPL2 (BioGRID) [PMID 31536960]; GIMAP8 (BioGRID) [PMID 31536960]; GOLGA6L9 (IntAct/BioGRID) [PMID 32296183]; GOLIM4 (BioGRID) [PMID 22939629]; GPRASP2 (IntAct/BioGRID) [PMID 21988832, 32296183]; GPRASP3 (IntAct/BioGRID) [PMID 32296183]; GTPBP2 (IntAct/BioGRID) [PMID 32296183]; GUCD1 (IntAct/BioGRID) [PMID 32296183]; GUK1 (BioGRID) [PMID 31536960]; HADH (BioGRID) [PMID 31536960]; HAUS1 (IntAct/BioGRID) [PMID 32296183]; HAUS8 (IntAct/BioGRID) [PMID 32296183]; HINT1 (BioGRID) [PMID 31536960]; HSPA1L (BioGRID) [PMID 22939629].
TXN2 interacts with HTT (IntAct) [PMID 32814053]; IL36RN (BioGRID) [PMID 33961781]; ILF2 (BioGRID) [PMID 22939629]; ILF3 (BioGRID) [PMID 22939629]; KAZN (IntAct/BioGRID) [PMID 32296183]; KRT18 (BioGRID) [PMID 21988832]; KRT27 (IntAct/BioGRID) [PMID 32296183]; KRT40 (IntAct/BioGRID) [PMID 25416956]; LCN2 (IntAct/BioGRID) [PMID 32296183]; LYPLA1 (BioGRID) [PMID 31536960]; LYRM2 (BioGRID) [PMID 31536960]; MAGEA11 (IntAct/BioGRID) [PMID 25416956]; MAGEA4 (IntAct/BioGRID) [PMID 32296183]; MAGEB2 (IntAct/BioGRID) [PMID 32296183]; MAP3K5 (BioGRID) [PMID 23291592]; MAPRE2 (IntAct/BioGRID) [PMID 25416956, 32296183]; MAPRE3 (IntAct/BioGRID) [PMID 25416956, 32296183]; MDFI (IntAct/BioGRID) [PMID 32296183]; MEOX2 (BioGRID) [PMID 32296183]; MIPOL1 (IntAct/BioGRID) [PMID 32296183]; MLH1 (IntAct/BioGRID) [PMID 20706999]; MOV10 (BioGRID) [PMID 22658674]; MRFAP1 (IntAct/BioGRID) [PMID 32296183]; MRFAP1L1 (IntAct/BioGRID) [PMID 25416956, 32296183]; MRPL23 (BioGRID) [PMID 22939629].
TXN2 interacts with MSRB3 (BioGRID) [PMID 31536960]; MTUS2 (IntAct/BioGRID) [PMID 25416956, 32296183]; MX2 (BioGRID) [PMID 31536960]; MYL9 (IntAct/BioGRID) [PMID 32296183]; MYO1B (BioGRID) [PMID 33961781]; NR3C1 (BioGRID) [PMID 19570036]; NUDT19 (BioGRID) [PMID 31536960]; NUTM1 (BioGRID) [PMID 32296183]; ODAD1 (IntAct/BioGRID) [PMID 25416956]; PEX19 (IntAct/BioGRID) [PMID 32296183]; POMC (IntAct/BioGRID) [PMID 32296183]; PPCDC (IntAct/BioGRID) [PMID 25416956, 32296183]; PPP1R16B (IntAct/BioGRID) [PMID 32296183]; PRDX5 (BioGRID) [PMID 31536960]; PRNP (IntAct/BioGRID) [PMID 29791485]; PSME3 (IntAct/BioGRID) [PMID 25416956]; PTBP3 (BioGRID) [PMID 22939629]; PTRHD1 (BioGRID) [PMID 31536960]; RABAC1 (IntAct/BioGRID) [PMID 21988832]; RABGEF1 (IntAct/BioGRID) [PMID 25416956]; RBM45 (IntAct/BioGRID) [PMID 25416956, 32296183]; RECK (BioGRID) [PMID 33961781]; REEP6 (IntAct/BioGRID) [PMID 25416956, 32296183]; RELA (BioGRID) [PMID 19570036]; RPIA (IntAct/BioGRID) [PMID 25416956, 32296183].
TXN2 interacts with RPL8 (BioGRID) [PMID 22939629]; RPL9 (BioGRID) [PMID 22939629]; RPL9P7 (BioGRID) [PMID 22939629]; RPL9P8 (BioGRID) [PMID 22939629]; RPS16 (BioGRID) [PMID 22939629]; RPS3A (IntAct/BioGRID) [PMID 30021884]; SAT1 (IntAct/BioGRID) [PMID 32296183]; SCYL3 (IntAct/BioGRID) [PMID 25416956, 31515488, 32296183]; SHARPIN (BioGRID) [PMID 21988832]; SNRNP70 (BioGRID) [PMID 22939629]; SOD1 (BioGRID) [PMID 26344197]; SPTA1 (IntAct/BioGRID) [PMID 32296183]; SPTBN1 (BioGRID) [PMID 22939629]; SSNA1 (IntAct/BioGRID) [PMID 25416956, 32296183]; STN1 (IntAct/BioGRID) [PMID 32296183]; STUB1 (IntAct/BioGRID) [PMID 25416956]; SUMF2 (BioGRID) [PMID 31536960]; SYCE1 (IntAct/BioGRID) [PMID 32296183]; TBCA (BioGRID) [PMID 31536960]; TFIP11 (IntAct/BioGRID) [PMID 32296183]; THAP1 (BioGRID) [PMID 21988832]; TIFA (IntAct/BioGRID) [PMID 25416956]; TIGAR (BioGRID) [PMID 31536960]; TMEM205 (BioGRID) [PMID 31536960]; TMOD4 (IntAct/BioGRID) [PMID 32296183].
TXN2 interacts with TOMM22 (BioGRID) [PMID 22939629]; TPM4 (BioGRID) [PMID 22939629]; TRIAP1 (BioGRID) [PMID 31536960]; TRIM21 (IntAct/BioGRID) [PMID 25416956, 32296183]; TRIP6 (IntAct/BioGRID) [PMID 25416956]; TTC32 (IntAct/BioGRID) [PMID 32296183]; TXN (BioGRID) [PMID 26344197, 31536960]; TXNIP (IntAct/BioGRID) [PMID 28514442, 33961781]; UBR5 (BioGRID) [PMID 21726813]; UCHL5 (BioGRID) [PMID 21800051]; UQCC2 (IntAct/BioGRID) [PMID 32296183]; VCP (BioGRID) [PMID 22939629]; VIM (BioGRID) [PMID 21988832]; VPS52 (IntAct/BioGRID) [PMID 25416956, 32296183]; WDR12 (BioGRID) [PMID 26344197]; ZBTB14 (IntAct/BioGRID) [PMID 25416956]; ZMYND12 (IntAct/BioGRID) [PMID 32296183]; ZRANB1 (BioGRID) [PMID 35944360]; ZSCAN32 (BioGRID) [PMID 32296183].